increased follicular B cell number
Mus musculus, Mouse Genome Informatics, Mammalian Phenotype annotations of single-gene genotypes

greater number of resting mature B cells with distinct phenotypic characteristics (CD23-positive, CD21-positive) found typically in the B cell follicle region of the spleen and lymph nodes

Identifier: MP:0008173
Parent terms: is a abnormal follicular B cell morphology; is a increased mature B cell number

Genes whose perturbation gives this phenotype (22):
- Mirc11: Mirc11<tm1Rdhl>/Mirc11<tm1Rdhl> PMID:27084569
- Was (Wiskott-Aldrich syndrome): Was<tm1Sbs>/Was<tm1Sbs> PMID:19805221; Was<tm1Itl>/Was<tm1Itl> PMID:19805221; Was<tm1Itl>/Y PMID:19805221; 3 more
- Bcl2l11 (BCL2 like 11): Bcl2l11<tm1.1Ast>/Bcl2l11<tm1.1Ast> PMID:18275831; Bcl2l11<tm1Sjk>/Bcl2l11<tm1Sjk> PMID:16055554
- Card11 (caspase recruitment domain family, member 11): Card11<em1Welu>/Card11<em1Welu> PMID:31784498
- Hax1 (HCLS1 associated X-1): Hax1<tm1.1Gach>/Hax1<tm1.1Gach> PMID:20865787
- Cyld (CYLD lysine 63 deubiquitinase): Cyld<tm1.1Awai>/Cyld<tm1.1Awai> PMID:17923499
- Bmf (BCL2 modifying factor): Bmf<tm1.1Ast>/Bmf<tm1.1Ast> PMID:18299399
- Sik3 (SIK family kinase 3): Sik3<tm1a(EUCOMM)Hmgu>/Sik3<tm1a(EUCOMM)Hmgu>
- Traf3ip2 (TRAF3 interacting protein 2): Traf3ip2<tm1.1Lix>/Traf3ip2<tm1.1Lix> PMID:18624351
- Ikzf3 (IKAROS family zinc finger 3): Ikzf3<tm1Kge>/Ikzf3<tm1Kge> PMID:11371362
- Cog6 (component of oligomeric golgi complex 6): Cog6<tm1a(EUCOMM)Wtsi>/Cog6<tm1a(EUCOMM)Wtsi>
- Klrb1 (killer cell lectin-like receptor subfamily B member 1): Klrb1<tm1b(EUCOMM)Wtsi>/Klrb1<tm1b(EUCOMM)Wtsi>
- Ncf2 (neutrophil cytosolic factor 2): Ncf2<tm1b(EUCOMM)Wtsi>/Ncf2<tm1b(EUCOMM)Wtsi> PMID:28471497; Ncf2<tm1b(EUCOMM)Wtsi>/Ncf2<+> PMID:28471497
- Nedd9 (neural precursor cell expressed, developmentally down-regulated gene 9): Nedd9<tm1Miku>/Nedd9<tm1Miku> PMID:16148091
- Niban3 (niban apoptosis regulator 3): Niban3<tm1Jyw>/Niban3<tm1Jyw> PMID:31412363
- Ptpn22 (protein tyrosine phosphatase, non-receptor type 22 (lymphoid)): Ptpn22<tm1Achn>/Ptpn22<tm1Achn> PMID:14752163; Ptpn22<tm2Achn>/Ptpn22<tm2Achn> PMID:14752163
- Timp2 (tissue inhibitor of metalloproteinase 2): Timp2<em1(IMPC)Hmgu>/Timp2<em1(IMPC)Hmgu>
- Irf8 (interferon regulatory factor 8): Irf8<myls>/Irf8<+> PMID:21178004
- Prkcd (protein kinase C, delta): Prkcd<tm1Kin>/Prkcd<tm1Kin> PMID:16481047
- Tnfrsf13b (tumor necrosis factor receptor superfamily, member 13b): Tnfrsf13b<tm1Vmd>/Tnfrsf13b<tm1Vmd> PMID:11429549
- Parp14 (poly (ADP-ribose) polymerase family, member 14): Parp14<Gt(OST415485)Lex>/Parp14<Gt(OST415485)Lex> PMID:19147789
- Fas (Fas cell surface death receptor): Fas<lpr>/Fas<lpr> PMID:18275831
